Progressive dementia with neuroserpin inclusion bodies
Homo sapiens, Orphanet rare diseases and associated genes

Identifier: ORPHA:530303
Parent terms: is a Familial encephalopathy with neuroserpin inclusion bodies

Associated genes (1):
- SERPINI1 (serpin family I member 1): disease-causing germline mutation(s), PMID:12103288
